Neurodegenerative Diseases
Homo sapiens, miEAA, MNDR precursor

microRNAs (12):
- hsa-mir-486-1
- hsa-mir-151a
- hsa-mir-509-1
- hsa-mir-451a
- hsa-mir-664a
- hsa-mir-124-2
- hsa-mir-124-3
- hsa-mir-371a
- hsa-mir-1972-1
- hsa-mir-1184-1
- hsa-mir-663a
- hsa-mir-203a
